# Decreased Plasma Cell Number MP:0008098

Organism: Mus musculus
Source: Enrichr library MGI Mammalian Phenotype Level 4 2024
Set type: genes associated with a phenotype
Resource: http://www.informatics.jax.org/

Genes (14):
Cd274, Cd59a, Eef1a2, Galnt1, Gpr183, Ighm, Il2rg, Jchain, Madcam1, Mir148a, Mtor, Nkx2-3, Tnfrsf17, Tnfsf15
